TG(18:4(6Z,9Z,12Z,15Z)/20:3n6/18:4(6Z,9Z,12Z,15Z))
Homo sapiens, Harmonizome dataset HMDB Metabolites of Enzymes

Link: http://www.hmdb.ca/metabolites/HMDB55465
Set type: metabolite
Association: protein-metabolite associations by manual literature curation
Measurement: association by literature curation

Genes (34):
LIPA, APOC3, CES1, APOA1, LIPF, DGAT2, PNLIP, MTTP, LIPC, LPL, PNPLA4, CD36, MGLL, PLB1, CPT1A, PNLIPRP2, PNLIPRP1, CETP, P4HB, LIPE, MOGAT2, PNPLA3, SLC27A1, CPT2, CEL,
APOB, APOA4, APOE, APOA5, LIPG, CPT1B, MOGAT1, DGAT1, MOGAT3
